Organism: Homo sapiens
Source: Blood transcription modules (Li and others, 2014)

Genes (12):
- STAP1 (signal transducing adaptor family member 1)
- AMOTL2 (angiomotin like 2)
- CHRDL1 (chordin like 1)
- BTLA (B and T lymphocyte associated)
- GHR (growth hormone receptor)
- PNOC (prepronociceptin)
- GNG12 (G protein subunit gamma 12)
- CD79A (CD79a molecule)
- CAV2 (caveolin 2)
- ADGRL4 (adhesion G protein-coupled receptor L4)
- P2RX5 (purinergic receptor P2X 5)
- SMAD1 (SMAD family member 1)

Module: TBA (M102)
